Organism: Homo sapiens
Source: Enrichr library DisGeNET
Set type: genes associated with a disease
Resource: https://www.disgenet.org

Genes (335):
ABAT ABCG1 ABO ACE ACHE ADAMTS6 ADARB1 ADCY1 ADCY3 ADCY7 ADCY8 ADORA2A ADRA1B ADRA2A ADRA2C ADRB1 ADRB2 AGO2 AKT1 ANK3 APBB2 APOE AR ARHGEF7 ARRB2
ATF7IP ATP2A2 ATP2C1 ATP5F1A ATP5MK AVP AVPR1B BAZ1A BDNF BMAL1 BPI BSCL2 C1QL1 CACNA1C CACNA1D CALR CBFA2T2 CCN6 CD9 CDH2 CDSN CHL1 CHP1 CHRM2 CHRM3
CLOCK CNDP2 CNR1 COMT CREB1 CRH CRHBP CRHR1 CRHR2 CRTC1 CRY1 CRY2 CRYZ CSE1L CSF2 CSTF3 CYP2D6 DAO DAOA DAOA-AS1 DBH DCLK2 DCTN1 DEAF1 DISC1
DISC2 DLG3 DLG4 DLL1 DMD DNMT1 DNMT3B DPP10 DPYD DRD1 DRD2 DRD3 DRD4 DST DTNBP1 DUSP6 ECT EDN1 ERDA1 ESR1 FAAH FEV FGF2 FGF9 FKBP4
FKBP5 FMR1 FOSB FOXO3 FTO FXR1 FYB1 FZD3 GABRA1 GABRA3 GABRA5 GABRA6 GABRB2 GABRD GAD1 GAD2 GAL GAP43 GCH1 GCHFR GFAP GLI2 GLO1 GLUL GNB3
GPR50 GPRC5D GRIA1 GRIK2 GRIN2A GRM2 GRM3 GSK3B HCN1 HCN4 HCRT HCRTR1 HDAC1 HDAC2 HDAC4 HDAC9 HES6 HIF1A HP HPD HPGDS HRAS HSD11B2 HSP90AA1 HSPA4
HTR1A HTR1B HTR2A HTR2C HTR3A HTR3B HTR4 HTR5A HTR6 HTR7 HTT IFNG IGFBP2 IL1B IL1RN IL9R IMPA2 KAT2B KCNK9 KCTD12 LAMC2 LDHA LINC02210-CRHR1 LINC02901 MAFD1
MAFD2 MAFD4 MAFD6 MAGEL2 MAOA MAOB MAP2 MCHR1 MTHFR MYO5B NANOS3 NCAM1 NDRG2 NFKB1 NGF NLK NOS1 NOS3 NOTCH4 NPAS2 NPY NPY2R NQO1 NR3C1 NR3C2
NRAS NRG3 NRSN1 NTF3 NTRK2 NTRK3 NTS NTSR1 NUP98 OPRK1 ORM1 OXT P2RX1 P2RX2 P2RX3 P2RX4 P2RX5 P2RX6 P2RX7 P2RY1 P2RY2 PAWR PAX6 PBRM1 PCLO
PDIA3 PDYN PER3 PFKFB3 PFKL PIK3CA PIK3CB PIK3CD PIK3CG PIK3R1 PIK3R2 PITX2 PLA2G1B PLCB1 PLCB4 PLXNA3 PMCH PNOC POLG PON1 PPARG PPP1R12C PPP1R13B PPP1R1B PPP1R9B
PPP4R3A PRKCZ PRL PRNP PROK2 PROKR2 PSMB6 PTGS2 RARA RASSF7 RELN REM1 RGS6 RN7SL263P RNPS1 S100A10 S100B SAT1 SEC24C SERPINA1 SERTAD1 SHANK3 SHH SIGMAR1 SIRT1
SIRT2 SLC12A5 SLC18A2 SLC1A2 SLC25A4 SLC5A7 SLC6A2 SLC6A3 SLC6A4 SMOX SMS SOD2 SPR SPSB4 SSPN SST SSTR3 SSTR5 ST8SIA2 STAB1 STAR TAAR6 TAC1 TACR1 TBC1D25
TBX1 TEMPS TFAP2D TGFB1 TGOLN2 TH TIMELESS TMED2 TNF TNFSF13B TOM1 TPH1 TPH2 TPO TPPP TRPM2 TSNAX TSNAX-DISC1 TSPAN8 TYR VAMP7 VEGFA VGF VIP VIPR2
VPS13A VSX1 VTN WASH6P WASHC1 WFS1 YY1 ZHX3 ZNF34 ZNF804A

Gene set: Mood Disorders
